RINT1 (Homo sapiens): relations recorded in curated interaction databases

RINT1 interacts with AIRIM (IntAct/BioGRID) [PMID 25416956, 32296183]; ANKRD11 (IntAct/BioGRID) [PMID 32296183]; APLNR (IntAct/BioGRID) [PMID 28514442, 33961781]; ARHGAP45 (IntAct/BioGRID) [PMID 32296183]; ARNT2 (IntAct/BioGRID) [PMID 24722188]; ATG16L1 (BioGRID) [PMID 37689310]; ATP2A1 (BioGRID) [PMID 34079125]; AVPR2 (BioGRID) [PMID 33961781]; BCAP31 (BioGRID) [PMID 34079125]; BECN1 (DIP) [PMID 24056303]; BET1 (BioGRID) [PMID 33961781]; BFSP2 (IntAct/BioGRID) [PMID 32296183]; BLOC1S6 (IntAct/BioGRID) [PMID 32296183]; BNIP1 (IntAct/BioGRID) [PMID 28514442, 33961781, 35271311]; BNIP3L (IntAct/HPRD) [PMID 16169070]; BORCS6 (BioGRID) [PMID 33961781, 34079125]; BSG (IntAct/BioGRID) [PMID 26186194, 28514442, 33961781]; C19orf25 (IntAct/BioGRID) [PMID 28514442, 32296183, 33961781]; C19orf44 (IntAct/BioGRID) [PMID 32296183]; C1orf35 (IntAct/BioGRID) [PMID 32296183]; C3orf18 (BioGRID) [PMID 33961781]; C5AR1 (BioGRID) [PMID 33961781]; CANX (IntAct/BioGRID) [PMID 29568061]; CCDC120 (IntAct/BioGRID) [PMID 32296183]; CCDC121 (IntAct/BioGRID) [PMID 25416956, 31515488].
RINT1 interacts with CCDC146 (IntAct/BioGRID) [PMID 25416956]; CCDC187 (BioGRID) [PMID 32296183]; CCDC57 (IntAct/BioGRID) [PMID 32296183]; CCDC88B (IntAct/BioGRID) [PMID 32296183]; CCHCR1 (IntAct/BioGRID) [PMID 32296183]; CCR6 (BioGRID) [PMID 33961781]; CD274 (BioGRID) [PMID 26186194]; CDR2L (IntAct/BioGRID) [PMID 32296183]; CEP57L1 (IntAct/BioGRID) [PMID 25416956]; CFTR (IntAct) [PMID 36012204]; CHRM4 (IntAct/BioGRID) [PMID 28514442, 33961781]; CKAP4 (BioGRID) [PMID 34079125]; CLU (IntAct) [PMID 31413325]; COPB2 (IntAct/DIP) [PMID 24056303]; CSPP1 (IntAct/BioGRID) [PMID 25416956]; CTNNA1 (BioGRID) [PMID 34079125]; CWF19L2 (IntAct/BioGRID) [PMID 25416956, 32296183]; DCTN2 (IntAct/BioGRID) [PMID 32296183]; DCX (IntAct/BioGRID) [PMID 25416956, 31515488]; DERL1 (BioGRID) [PMID 34079125]; DGCR2 (BioGRID) [PMID 33961781]; DISC1 (IntAct) [PMID 31413325]; DNAJC1 (BioGRID) [PMID 33957083]; DNAJC25 (BioGRID) [PMID 33957083]; DPF2 (IntAct/BioGRID) [PMID 32296183].
RINT1 interacts with EEF1AKMT3 (BioGRID) [PMID 33961781]; EFNA4 (BioGRID) [PMID 33961781]; ELOVL5 (BioGRID) [PMID 34079125]; EMD (BioGRID) [PMID 34079125]; EPC1 (IntAct/BioGRID) [PMID 25416956, 31515488]; EPHA1 (IntAct/BioGRID) [PMID 28514442, 33961781]; ERGIC2 (BioGRID) [PMID 34079125]; ESRRG (IntAct/BioGRID) [PMID 32296183]; EXOC8 (IntAct/BioGRID) [PMID 32296183]; F2RL1 (BioGRID) [PMID 26186194, 33961781]; FAM107A (IntAct/BioGRID) [PMID 25416956]; FAM110A (IntAct/BioGRID) [PMID 25416956, 32296183]; FAM124B (IntAct/BioGRID) [PMID 25416956]; FAM161A (IntAct/BioGRID) [PMID 25416956]; FAM161B (IntAct/BioGRID) [PMID 32296183]; FAM234A (BioGRID) [PMID 33961781]; FAM81B (IntAct/BioGRID) [PMID 25416956, 31515488]; FAM90A1 (IntAct/BioGRID) [PMID 25416956]; FANCG (IntAct/BioGRID) [PMID 27107012]; FAS (BioGRID) [PMID 34917906]; FCHSD2 (IntAct/BioGRID) [PMID 32296183]; FOXL1 (IntAct/BioGRID) [PMID 25609649]; FZD10 (IntAct/BioGRID) [PMID 28514442, 33961781]; GAS8 (IntAct/BioGRID) [PMID 32296183]; GFI1B (IntAct/BioGRID/HPRD) [PMID 16713569].
RINT1 interacts with GNAI2 (BioGRID) [PMID 26186194]; GOLT1B (BioGRID) [PMID 35271311]; GPR17 (BioGRID) [PMID 33961781]; GRAP2 (IntAct/BioGRID) [PMID 27107012]; HDAC4 (IntAct/BioGRID) [PMID 25416956]; HGS (BioGRID) [PMID 26871637]; HSD17B11 (BioGRID) [PMID 34079125]; HSD3B7 (BioGRID) [PMID 34079125]; HTR2C (IntAct/BioGRID) [PMID 28514442, 33961781]; HTT (IntAct) [PMID 32814053]; IMMP1L (IntAct/BioGRID) [PMID 31617661]; INPP5J (IntAct/BioGRID) [PMID 32296183]; JMY (IntAct/BioGRID) [PMID 32296183]; KIAA1217 (IntAct/BioGRID) [PMID 32296183]; KIR2DL4 (BioGRID) [PMID 33961781]; KNTC1 (DIP/HPRD) [PMID 15824131, 20462495]; KRT1 (IntAct/BioGRID) [PMID 32296183]; LMBR1L (BioGRID) [PMID 31073040]; LMO2 (IntAct/BioGRID) [PMID 25416956, 31515488]; LNPK (BioGRID) [PMID 34079125]; LRRC59 (BioGRID) [PMID 34079125]; LSP1P3 (BioGRID) [PMID 25416956]; LYSMD1 (IntAct/BioGRID) [PMID 32296183]; MAP1LC3B (BioGRID) [PMID 31006538]; MBD3 (IntAct/BioGRID) [PMID 32296183].
RINT1 interacts with MCM7 (IntAct/BioGRID) [PMID 27107012]; MISP (IntAct/BioGRID) [PMID 32296183]; MLNR (BioGRID) [PMID 33961781]; MYOZ3 (IntAct/BioGRID) [PMID 32296183]; NAB2 (IntAct/BioGRID) [PMID 32296183]; NAPA (IntAct/BioGRID) [PMID 28514442, 30833792, 33961781]; NBAS (IntAct/DIP/BioGRID) [PMID 19369418, 20462495, 24056303, 28514442, 33961781]; NFIL3 (IntAct/BioGRID) [PMID 32296183]; NIN (BioGRID) [PMID 28718761]; NPTN (BioGRID) [PMID 33961781]; NTRK1 (BioGRID) [PMID 25921289]; NUP155 (BioGRID) [PMID 34079125]; OCIAD1 (BioGRID) [PMID 33961781]; OPRL1 (BioGRID) [PMID 33961781]; OPRM1 (IntAct/BioGRID) [PMID 28514442, 33961781]; OTULINL (BioGRID) [PMID 31056421]; P2RY10 (BioGRID) [PMID 33961781]; P2RY2 (BioGRID) [PMID 33961781]; P2RY6 (IntAct/BioGRID) [PMID 30833792]; PACC1 (IntAct/BioGRID) [PMID 28514442, 33961781]; PANX1 (BioGRID) [PMID 34079125]; PCM1 (IntAct/BioGRID) [PMID 27107012]; PGRMC1 (BioGRID) [PMID 35271311]; PIGH (BioGRID) [PMID 33961781]; PIK3C3 (DIP) [PMID 24056303].
RINT1 interacts with PIK3R2 (IntAct/BioGRID) [PMID 25416956]; PIMREG (IntAct/BioGRID) [PMID 26871637]; PLEKHA4 (BioGRID) [PMID 31091453]; PML (BioGRID) [PMID 34795231]; PRPF18 (IntAct/BioGRID) [PMID 32296183]; PRPF31 (IntAct/BioGRID) [PMID 27107012]; PSTPIP1 (BioGRID) [PMID 26871637]; PTH1R (BioGRID) [PMID 33961781]; PTPN1 (BioGRID) [PMID 32877691]; PTPRJ (IntAct/BioGRID) [PMID 27880917]; PTPRN (BioGRID) [PMID 27432908]; RAB5A (BioGRID) [PMID 34079125]; RAB7A (BioGRID) [PMID 34432599]; RAC2 (BioGRID) [PMID 31871319]; RAD50 (BioGRID/HPRD) [PMID 11096100, 16600870]; RAMAC (IntAct/BioGRID) [PMID 32296183]; RB1 (BioGRID) [PMID 16600870]; RBL1 (BioGRID) [PMID 16600870]; RBL2 (BioGRID/HPRD) [PMID 16600870]; RBM41 (IntAct/BioGRID) [PMID 25416956, 32296183]; RDX (BioGRID) [PMID 33961781]; REEP5 (BioGRID) [PMID 34079125]; RET (BioGRID) [PMID 27107012]; RHOA (BioGRID) [PMID 31871319]; RHOG (BioGRID) [PMID 31871319].
RINT1 interacts with RIBC1 (IntAct/BioGRID) [PMID 25416956, 31515488, 32296183]; RNF39 (IntAct/BioGRID) [PMID 32296183]; RNF4 (BioGRID) [PMID 29180619]; RNF6 (BioGRID) [PMID 26871637]; RSRC2 (IntAct/BioGRID) [PMID 25416956]; RTP5 (IntAct/BioGRID) [PMID 25416956]; S1PR4 (BioGRID) [PMID 33961781]; SCFD1 (BioGRID) [PMID 33961781, 35271311]; SCFD2 (IntAct/BioGRID) [PMID 28514442, 33961781]; SCLT1 (IntAct/BioGRID) [PMID 26638075]; SCNM1 (IntAct/BioGRID) [PMID 25416956, 27107012]; SEC22B (IntAct/BioGRID) [PMID 28514442, 33961781]; SEC61B (BioGRID) [PMID 34079125]; SEC62 (BioGRID) [PMID 34079125]; SEC63 (BioGRID) [PMID 33957083]; SFR1 (IntAct/BioGRID) [PMID 25416956, 31515488]; SGF29 (IntAct/BioGRID) [PMID 25416956, 31515488, 32296183]; SH2D4A (IntAct/BioGRID) [PMID 25416956, 32296183]; SH3GLB1 (DIP) [PMID 24056303]; SIGLECL1 (IntAct/BioGRID) [PMID 28514442, 33961781]; SMARCB1 (IntAct/BioGRID) [PMID 27229929]; SMARCE1 (IntAct/BioGRID) [PMID 25416956]; SNW1 (IntAct/BioGRID) [PMID 25416956, 31515488, 32296183]; SPAG5 (IntAct/BioGRID) [PMID 28514442, 33961781]; SPTBN1 (IntAct/HPRD) [PMID 16169070].
RINT1 interacts with SSR1 (BioGRID) [PMID 34079125]; SSX2IP (IntAct/BioGRID) [PMID 26638075]; ST7 (BioGRID) [PMID 29395067]; STIM1 (BioGRID) [PMID 34079125]; STRN (IntAct/BioGRID) [PMID 25416956]; STX18 (IntAct/DIP/BioGRID) [PMID 15029241, 19369418, 24056303, 28514442, 33961781, 35271311]; STX3 (BioGRID) [PMID 35271311]; STX4 (BioGRID) [PMID 34079125]; STX6 (BioGRID) [PMID 34079125]; SUOX (IntAct/BioGRID) [PMID 32296183]; SYNE3 (BioGRID) [PMID 34079125]; SYVN1 (BioGRID) [PMID 31056421]; TACO1 (IntAct/BioGRID) [PMID 32296183]; TEX9 (BioGRID) [PMID 26871637]; TGOLN2 (BioGRID) [PMID 35696571]; TMEM9 (BioGRID) [PMID 33961781]; TMEM9B (BioGRID) [PMID 33961781]; TMPO (BioGRID) [PMID 34079125]; TMT1A (BioGRID) [PMID 34079125]; TRIM67 (BioGRID) [PMID 36215168]; TRIM69 (IntAct/BioGRID) [PMID 32296183]; TSEN54 (IntAct/BioGRID) [PMID 32296183]; TSHZ2 (IntAct/BioGRID) [PMID 32296183]; TSHZ3 (IntAct/BioGRID) [PMID 32296183]; TVP23C (BioGRID) [PMID 33961781].
RINT1 interacts with TXLNA (IntAct/BioGRID) [PMID 25416956, 32296183]; UNC93B1 (IntAct/BioGRID) [PMID 30833792]; USE1 (IntAct/BioGRID) [PMID 19369418, 26186194, 28514442, 33961781]; USHBP1 (IntAct/BioGRID) [PMID 32296183]; UTP14C (IntAct/BioGRID) [PMID 32296183]; UVRAG (IntAct/DIP) [PMID 24056303]; VAMP3 (IntAct/BioGRID) [PMID 28514442, 33961781]; VAMP4 (BioGRID) [PMID 33961781]; VAMP5 (IntAct/BioGRID) [PMID 30833792, 33961781]; VAV3 (IntAct/BioGRID) [PMID 32296183]; VIPR2 (IntAct/BioGRID) [PMID 28514442, 33961781]; VPS37C (IntAct/BioGRID) [PMID 25416956]; XPNPEP1 (IntAct/HPRD) [PMID 16169070]; XRCC6 (IntAct/BioGRID) [PMID 30021884]; YLPM1 (BioGRID) [PMID 22939629]; ZBTB16 (IntAct/BioGRID) [PMID 32296183]; ZC2HC1C (IntAct/BioGRID) [PMID 32296183]; ZNF648 (IntAct/BioGRID) [PMID 32296183]; ZNF655 (IntAct/BioGRID) [PMID 25416956, 31515488]; ZNF688 (BioGRID) [PMID 26871637]; ZNF697 (BioGRID) [PMID 25416956]; ZNF785 (BioGRID) [PMID 26871637]; ZNF835 (IntAct/BioGRID) [PMID 32296183]; ZSCAN5B (IntAct/BioGRID) [PMID 32296183]; ZW10 (IntAct/DIP/BioGRID/HPRD) [PMID 15029241, 15824131, 20462495, 24056303, 28514442, 33961781].
RINT1 interacts with ZWILCH (DIP/HPRD) [PMID 15824131, 20462495].
RINT1 is in a complex with MCRS1 (CORUM) [PMID 27530925]; NBAS (IntAct) [PMID 14681455, 15029241, 20462495, 25364732]; PSMD8 (CORUM) [PMID 15029241]; ZW10 (IntAct/CORUM) [PMID 14681455, 15029241, 20462495, 25364732].